Gene set: PMC4496176-oncotarget-06-8687-s002.xls-breast down-regulated-Unnamed 63
Species: Homo sapiens
Database: Enrichr library Rummagene signatures
Study: PMC4496176
Set type: gene sets mined from supplementary tables of open-access papers
Resource: https://rummagene.com/

Labelled down (17):
ACAA1, ACOT4, ACOT7, ACOX1, ACOX3, BAAT, ELOVL2, ELOVL5, ELOVL6, FADS2, HACD1, HACD2, HADHA, HSD17B12, PECR, SCD, TECR
